Organism: Mus musculus
Source: CellMarker 2.0
Tissue: Brain
Condition: Glioblastoma

Marker genes (4):
- Itgam (integrin alpha M): experiment (PMID 32764562)
- Ptprc (protein tyrosine phosphatase receptor type C): experiment (PMID 32764562)
- Adgre1 (adhesion G protein-coupled receptor E1): reported as F4/80; experiment (PMID 32764562)
- Fcgr1 (Fc receptor, IgG, high affinity I): reported as CD64; experiment (PMID 32764562)

Cell type: Tissue-resident macrophage, Brain, Glioblastoma
Cell Ontology: CL:0000864
Papers: Immune phenotyping of diverse syngeneic murine brain tumors identifies immunologically distinct types. Nature communications 2020 (PMID 32764562)
